Organism: Homo sapiens
Source: Alliance of Genome Resources disease annotations
Evidence codes: IAGP association of genotype and phenotype

Associated genes (1):
- DPP6 (dipeptidyl peptidase like 6): implicated, IAGP

Disease: autosomal dominant intellectual developmental disorder 33
An autosomal dominant intellectual developmental disorder that has material basis in an autosomal dominant mutation of the DPP6 gene on chromosome 7q36.2.
Identifier: DOID:0070063
Synonyms: autosomal dominant intellectual disability 33; autosomal dominant mental retardation 33; autosomal dominant non-syndromic intellectual disability 33; MRD33
Parent terms: is a autosomal dominant intellectual developmental disorder
